Organism: Danio rerio
Source: ZFIN single-gene phenotypes, by affected structure or process
Aspect: biological process
Further genes annotated only to more specific terms: 381

Genes whose perturbation gives this phenotype (112):
- grk5l (G protein-coupled receptor kinase 5 like): (disrupted) AB + MO1-grk5l ZDB-PUB-160914-6; (decreased process quality) WT + MO1-grk5l ZDB-PUB-130904-35
- ift70 (intraflagellar transport 70): (disrupted) AB/TU + MO1-ift70 ZDB-PUB-070907-22
- septin6 (septin 6): (process quality) WT + MO2-septin6 ZDB-PUB-140402-8; (process quality) WT + MO1-septin6 ZDB-PUB-140402-8
- si:dkey-165a24.9 (si:dkey-165a24.9): (disrupted) AB + MO1-si:dkey-165a24.9 ZDB-PUB-140821-3
- aftphb (aftiphilin b): (disrupted) AB + MO1-aftphb ZDB-PUB-140821-3
- invs (inversin): (disrupted) WT + MO2-invs ZDB-PUB-100518-7
- carmil3 (capping protein regulator and myosin 1 linker 3): (decreased process quality) carmil3<sa19830/sa19830> (AB/TU) ZDB-PUB-211003-6; (decreased process quality) carmil3<stl413/stl413> (AB/TU) ZDB-PUB-211003-6
- dnaaf4 (dynein axonemal assembly factor 4): (disrupted) AB + MO1-dnaaf4 + MO2-dnaaf4 ZDB-PUB-130607-13
- wdr18 (WD repeat domain 18): (disrupted) AB + MO1-wdr18 ZDB-PUB-110901-31; (disrupted) AB + MO2-wdr18 ZDB-PUB-110901-31
- cxcl12a (C-X-C motif chemokine ligand 12a): (decreased occurrence) cxcl12a<tsu4cd/tsu4cd> ZDB-PUB-190803-9
- plcxd2 (phosphatidylinositol-specific phospholipase C, X domain containing 2): (disrupted) AB + MO1-plcxd2 ZDB-PUB-140821-3
- msw: (disrupted) msw<dia9> ZDB-PUB-111111-13
- cnpy1 (canopy FGF signaling regulator 1): (decreased process quality) WT + MO1-cnpy1 ZDB-PUB-110609-42
- foxj1b (forkhead box J1b): (disrupted) TU + MO1-foxj1b ZDB-PUB-090319-5
- dand5 (DAN domain BMP antagonist family member 5): (disrupted) WT + MO1-dand5 ZDB-PUB-081110-6
- ttll3 (tubulin tyrosine ligase-like family, member 3): (disrupted) WT + MO1-ttll3 ZDB-PUB-090622-6
- mib1 (MIB E3 ubiquitin protein ligase 1): (disrupted) mib1<ta52b/ta52b> ZDB-PUB-070122-14
- arl13b (ARF like GTPase 13B): (process quality) WT + MO1-arl13b ZDB-PUB-091120-47
- sox32 (SRY-box transcription factor 32): (disrupted) WT + MO2-sox32 ZDB-PUB-081110-6
- ofd1 (OFD1 centriole and centriolar satellite protein): (disrupted) WT + MO1-ofd1 ZDB-PUB-081031-7; (disrupted) WT + MO3-ofd1 ZDB-PUB-081031-7
- bmpr2a (bone morphogenetic protein receptor type 2a): (disrupted) WT + MO2-bmpr2a ZDB-PUB-080226-7; (disrupted) WT + MO2-bmpr2a ZDB-PUB-100621-24; (disrupted) WT + MO1-bmpr2a ZDB-PUB-080226-7
- spa17 (sperm autoantigenic protein 17): (disrupted) AB + MO1-spa17 ZDB-PUB-140821-3
- kcnip1a (potassium voltage-gated channel interacting protein 1a): (disrupted) AB + MO1-kcnip1a ZDB-PUB-140821-3
- lect2.1 (leukocyte cell derived chemotaxin 2, tandem duplicate 1): (disrupted) AB + MO1-lect2.1 ZDB-PUB-140821-3
- mmp21 (matrix metallopeptidase 21): (disrupted) WT + MO4-mmp21 ZDB-PUB-151003-2
- arl6ip1 (ARL6 interacting reticulophagy regulator 1): (disrupted) AB + MO1-arl6ip1 + MO4-tp53 ZDB-PUB-120326-14
- si:ch211-195b15.7 (si:ch211-195b15.7): (disrupted) AB + MO1-si:ch211-195b15.7 ZDB-PUB-140821-3
- cep131 (centrosomal protein 131): (disrupted) WT + MO1-cep131 ZDB-PUB-090310-1
- atp1a2a (ATPase Na+/K+ transporting subunit alpha 2a): (disrupted) TL + MO2-atp1a2a ZDB-PUB-070504-2; (disrupted) TL + MO1-atp1a2a ZDB-PUB-070504-2
- orc1 (origin recognition complex, subunit 1): (disrupted) WT + MO1-orc1 ZDB-PUB-190131-3
- ier2a (immediate early response 2a): (disrupted) AB + MO1-ier2a ZDB-PUB-090204-7
- gjc4b (gap junction protein gamma 4b): (disrupted) WT + MO1-gjc4b ZDB-PUB-091023-7
- afg1lb (AFG1 like ATPase b): (disrupted) AB + MO1-afg1lb ZDB-PUB-140821-3
- tbxta (T-box transcription factor Ta): (disrupted) tbxta<b160/b160> (AB) ZDB-PUB-070907-29
- ccdc40 (coiled-coil domain 40 molecular ruler complex subunit): (disrupted) ccdc40<to237b/to237b> ZDB-PUB-101209-24; (disrupted) WT + MO1-ccdc40 ZDB-PUB-101209-24; (disrupted) WT + MO2-ccdc40 ZDB-PUB-101209-24
- pkd2 (polycystic kidney disease 2): (process quality) pkd2<ty30/ty30> ZDB-PUB-070330-10; (process quality) pkd2<tc321/tc321> ZDB-PUB-070330-10; (disrupted) hsc5Tg + MO6-pkd2 ZDB-PUB-180807-6; 5 more
- ift38 (intraflagellar transport 38): (process quality) WT + MO1-cluap1 ZDB-PUB-090526-31; (process quality) WT + MO2-cluap1 ZDB-PUB-090526-31
- fgf8a (fibroblast growth factor 8a): (disrupted) fgf8a<ti282a/ti282a> ZDB-PUB-080707-2
- ikzf5 (IKAROS family zinc finger 5): (process quality) WT + MO1-ikzf5 ZDB-PUB-130405-6; (decreased process quality) WT + MO1-ikzf5 ZDB-PUB-130405-6
- mustn1a (musculoskeletal, embryonic nuclear protein 1a): (disrupted) AB + MO1-mustn1a ZDB-PUB-140821-3
- crocc2 (ciliary rootlet coiled-coil, rootletin family member 2): (disrupted) AB + MO1-crocc2 ZDB-PUB-140821-3
- kmt2d (lysine methyltransferase 2D): (process quality) AB + CRISPR13-kmt2d ZDB-PUB-200802-10
- slc43a3a (solute carrier family 43 member 3a): (disrupted) AB + MO1-slc43a3a ZDB-PUB-140821-3
- slc8a4a (solute carrier family 8 member 4a): (disrupted) TL + MO2-slc8a4a ZDB-PUB-070504-2; (disrupted) TL + MO1-slc8a4a ZDB-PUB-070504-2
- ssx2ipa (synovial sarcoma, X breakpoint 2 interacting protein a): (disrupted) WT + MO1-ssx2ipa ZDB-PUB-140303-35
- cfap53 (cilia and flagella associated protein 53): (disrupted) cfap53<zf677/zf677> ZDB-PUB-151106-10; (disrupted) cfap53<zf676/zf676> ZDB-PUB-151106-10; (disrupted) WT + MO1-cfap53 ZDB-PUB-141217-15; 1 more
- clic6: (disrupted) AB + MO1-clic6 ZDB-PUB-140821-3
- lft1 (lefty1): (disrupted) WT + MO2-lft1 ZDB-PUB-081110-6
- dnaaf11 (dynein axonemal assembly factor 11): (disrupted) dnaaf11<hi3308Tg/hi3308Tg> (AB/TU) ZDB-PUB-080616-15; (disrupted) dnaaf11<fa20r/fa20r> ZDB-PUB-090429-9; (disrupted) AB/TU + MO1-dnaaf11 ZDB-PUB-080616-15; 1 more
- has2 (hyaluronan synthase 2): (disrupted) WT + MO1-has2 + MO2-has2 ZDB-PUB-080309-9; (disrupted) twu34Tg + MO1-has2 + MO2-has2 ZDB-PUB-080309-9
- unm_hu202: (disrupted) unm_hu202<hu202> ZDB-PUB-100730-1
- tmc5 (transmembrane channel like 5): (disrupted) AB + MO1-tmc5 ZDB-PUB-140821-3
- flna (filamin A, alpha (actin binding protein 280)): (process quality) AB + CRISPR2-flna ZDB-PUB-200802-10
- fgfbp2b (fibroblast growth factor binding protein 2b): (disrupted) AB + MO1-fgfbp2b ZDB-PUB-140821-3
- odad3 (outer dynein arm docking complex subunit 3): (disrupted) WT + MO2-odad3 ZDB-PUB-131024-15; (process quality) odad3<ts272/ts272> ZDB-PUB-140906-2
- tp53bp2b (tumor protein p53 binding protein, 2b): (disrupted) AB + MO1-tp53bp2b ZDB-PUB-140821-3
- kif7 (kinesin family member 7): (process quality) AB + CRISPR3-kif7 ZDB-PUB-200802-10; (disrupted) AB + MO1-kif7 + MO4-tp53 ZDB-PUB-090324-16
- bmpr2b (bone morphogenetic protein receptor type 2b): (disrupted) WT + MO2-bmpr2b ZDB-PUB-080226-7; (disrupted) WT + MO1-bmpr2b ZDB-PUB-080226-7
- gpr161b (G protein-coupled receptor 161b): (disrupted) WT + MO1-gpr161b ZDB-PUB-080902-26
- tbx16 (T-box transcription factor 16): (disrupted) AB + MO3-tbx16 ZDB-PUB-070907-29; (disrupted) tbx16<b104/b104> (AB) ZDB-PUB-070907-29
- spaw (southpaw): (disrupted) WT + MO1-spaw + MO2-spaw ZDB-PUB-080309-9; (disrupted) WT + MO2-spaw ZDB-PUB-051012-8; (disrupted) WT + MO1-spaw ZDB-PUB-070813-9; 2 more
- nme3 (NME/NM23 nucleoside diphosphate kinase 3): (process quality) WT + MO2-nme3 ZDB-PUB-180817-1; (process quality) WT + MO1-nme3 ZDB-PUB-180817-1
- cp (ceruloplasmin): (disrupted) AB + MO1-cp ZDB-PUB-140821-3
- setdb2 (SET domain bifurcated histone lysine methyltransferase 2): (disrupted) WT + MO2-setdb2 ZDB-PUB-110128-11
- foxh1 (forkhead box H1): (disrupted) foxh1<pr1/pr1> ZDB-PUB-110609-58
- rfx2 (regulatory factor X, 2 (influences HLA class II expression)): (decreased process quality) WT + MO2-rfx2 ZDB-PUB-120112-1
- si:dkey-26i13.8 (si:dkey-26i13.8): (disrupted) AB + MO1-si:dkey-26i13.8 ZDB-PUB-140821-3
- cirop (ciliated left-right organizer metallopeptidase): (process quality) cirop<imb10/imb10> (AB) ZDB-PUB-211216-8
- foxj1a (forkhead box J1a): (disrupted) twu34Tg + MO1-foxj1a ZDB-PUB-081121-11; (disrupted) TU + MO3-foxj1a ZDB-PUB-090319-5; (arrested) WT + MO2-foxj1a ZDB-PUB-081121-12; 1 more
- axin1 (axin 1): (disrupted) axin1<tm213/tm213> ZDB-PUB-070813-9
- tsc1a (TSC complex subunit 1a): (disrupted) WT + MO1-tsc1a ZDB-PUB-081121-7
- ak9 (adenylate kinase 9): (disrupted) AB + MO1-ak9 ZDB-PUB-140821-3
- nde1 (nudE neurodevelopment protein 1): (disrupted) WT + MO1-nde1 ZDB-PUB-110325-15
- sox17 (SRY-box transcription factor 17): (disrupted) WT + MO2-sox17 ZDB-PUB-101011-54
- cep20 (centrosomal protein 20): (disrupted) AB + MO1-cep20 ZDB-PUB-181127-82
- magi3b (membrane associated guanylate kinase, WW and PDZ domain containing 3b): (disrupted) AB + MO1-magi3b ZDB-PUB-140821-3
- znf703 (zinc finger protein 703): (disrupted) WT + MO1-znf703 ZDB-PUB-150904-15
- bmp4 (bone morphogenetic protein 4): (process quality) WT + MO3-bmp4 ZDB-PUB-070409-7
- chrd (chordin): (disrupted) WT + MO1-chrd ZDB-PUB-101011-54
- cfap298 (cilia and flagella associated protein 298): (disrupted) cfap298<tm304/tm304> ZDB-PUB-070629-15
- mns1 (meiosis-specific nuclear structural 1): (disrupted) AB + MO2-mns1 ZDB-PUB-140821-3
- zic3 (zic family member 3 heterotaxy 1 (odd-paired homolog, Drosophila)): (disrupted) AB + MO1-zic3 ZDB-PUB-120202-3
- chd7 (chromodomain helicase DNA binding protein 7): (disrupted) AB + MO1-chd7 ZDB-PUB-110914-18
- dmrt2a (doublesex and mab-3 related transcription factor 2a): (disrupted) WT + MO1-dmrt2a ZDB-PUB-070620-2; (disrupted) WT + MO2-dmrt2a ZDB-PUB-070620-2
- hhipl1 (HHIP like 1): (disrupted) AB + MO1-hhipl1 ZDB-PUB-140821-3
- bbs1 (Bardet-Biedl syndrome 1): (process quality) WT + MO2-bbs1 ZDB-PUB-131025-1; (disrupted) WT + MO2-bbs1 ZDB-PUB-080408-14; (disrupted) WT + MO3-bbs1 ZDB-PUB-080408-14
- arhgef18b (Rho/Rac guanine nucleotide exchange factor 18b): (disrupted) AB + MO1-arhgef18b ZDB-PUB-140821-3
- fsd1 (fibronectin type III and SPRY domain containing 1): (process quality) AB + MO2-fsd1 ZDB-PUB-190131-1; (process quality) AB + MO1-fsd1 ZDB-PUB-190131-1
- si:ch211-71m22.1 (si:ch211-71m22.1): (disrupted) AB + MO1-si:ch211-71m22.1 ZDB-PUB-140821-3
- fibpb (FGF1 intracellular binding protein b): (disrupted) AB + MO1-fibpb ZDB-PUB-090204-7
- si:ch211-212d10.1 (si:ch211-212d10.1): (disrupted) AB + MO1-si:ch211-212d10.1 ZDB-PUB-140821-3
- arl6 (ARF like GTPase 6): (disrupted) WT + MO2-arl6 ZDB-PUB-080408-14; (disrupted) WT + MO1-arl6 ZDB-PUB-080408-14
- gb:co360592 (expressed sequence CO360592): (disrupted) AB + MO1-gb:co360592 ZDB-PUB-140821-3
- exoc5 (exocyst complex component 5): (process quality) WT + MO1-exoc5 + MO2-exoc5 ZDB-PUB-110517-8; (process quality) WT + MO1-exoc5 ZDB-PUB-110517-8
- lpar3 (lysophosphatidic acid receptor 3): (disrupted) AB + MO2-lpar3 ZDB-PUB-121102-39
- cxcr4b (C-X-C motif chemokine receptor 4b): (decreased occurrence) cxcr4b<ioz106/ioz106> ZDB-PUB-190803-9
- dnaaf1 (dynein axonemal assembly factor 1): (disrupted) dnaaf1<hu255H/hu255H> (TL) ZDB-PUB-080414-5
- stk36 (serine/threonine kinase 36 (fused homolog, Drosophila)): (disrupted) AB + MO1-stk36 + MO4-tp53 ZDB-PUB-090324-16
- arhgef11 (Rho guanine nucleotide exchange factor 11): (disrupted) WT + MO1-arhgef11 ZDB-PUB-070212-15; (disrupted) WT + MO2-arhgef11 ZDB-PUB-070212-15
- enpp2 (ectonucleotide pyrophosphatase/phosphodiesterase 2): (disrupted) AB + MO5-enpp2 ZDB-PUB-121102-39
- tdp2b (tyrosyl-DNA phosphodiesterase 2b): (disrupted) WT + MO1-tdp2b ZDB-PUB-071129-9
- ces3 (carboxylesterase 3): (disrupted) AB + MO1-ces3 ZDB-PUB-140821-3
- glis2b (GLIS family zinc finger 2b): (process quality) WT + MO1-glis2b ZDB-PUB-131025-1
- nphp3 (nephronophthisis 3): (disrupted) WT + MO1-nphp3 ZDB-PUB-100518-7
- cftr (CF transmembrane conductance regulator): (decreased process quality) cftr<pd1049/pd1049> ZDB-PUB-130403-23
- cep70 (centrosomal protein 70): (disrupted) WT + MO1-cep70 ZDB-PUB-090310-1
- cdx1b (caudal type homeobox 1 b): (disrupted) WT + MO1-cdx1b ZDB-PUB-080226-5
- nphp4 (nephronophthisis 4): (disrupted) WT + MO2-nphp4 ZDB-PUB-110518-11; (disrupted) WT + MO1-nphp4 ZDB-PUB-110518-11
- adsl (adenylosuccinate lyase): (disrupted) AB/EKW + MO1-adsl ZDB-PUB-220209-9
- unm_hu304: (disrupted) unm_hu304<hu304> ZDB-PUB-100730-1
- dmrt2b (doublesex and mab-3 related transcription factor 2b): (disrupted) WT + MO1-dmrt2b + MO2-dmrt2b ZDB-PUB-091005-5
- zbbx (zinc finger, B-box domain containing): (disrupted) AB + MO1-zbbx ZDB-PUB-140821-3

Phenotype: determination of left/right symmetry
The establishment of an organism's body plan or part of an organism with respect to the left and right halves. The pattern can either be symmetric, such that the halves are mirror images, or asymmetric where the pattern deviates from this symmetry.
Identifier: GO:0007368
Synonyms: determination of left/right asymmetry
Parent terms: is a determination of bilateral symmetry; part of left/right pattern formation
Child terms with annotated genes: determination of left/right asymmetry in lateral mesoderm (47); determination of pancreatic left/right asymmetry (44); determination of left/right asymmetry in nervous system (14); epithelial cilium movement involved in determination of left/right asymmetry (3); determination of heart left/right asymmetry (428); establishment of left/right asymmetry (1); determination of digestive tract left/right asymmetry (39); determination of liver left/right asymmetry (47)
